Organism: Homo sapiens
Source: DoRothEA, low-confidence levels D and E
Confidence scale: A (highest, curated) to E (lowest, predicted from motifs or co-expression)

Confidence E, positive mode of regulation (429):
AACS, AADACL4, AATF, ABCA10, ABCA8, ABCB5, ABCC1, ABCC4, ABHD16A, ABI3BP, ACSS3, ACTL6A, ADAM21, ADAM32, ADAT2, AGBL2, AGBL3, AGTPBP1, AGTR1, AHCYL1, AK4, ALDH1A1, ALKBH8, ALYREF, ANK2,
ANK3, ANKRD12, ANKUB1, ANP32D, AP2M1, AP3M2, ARAP2, ARFGEF1, ARHGAP29, ARHGAP32, ARHGAP6, ARID5B, ARL14EPL, ARNT, ARPP21, ASB15, ASB3, AVL9, BACH1, BBX, BCL11A, BNC2, BPIFA2, C2, C8orf44,
CA1, CALHM6, CAPN6, CAPS2, CAV1, CAV2, CBFA2T2, CBLN2, CBX5, CCDC126, CCDC178, CCN3, CCNJL, CD2, CD300LD, CD69, CDH26, CDKAL1, CDY1, CDY2A, CEP170, CEP290, CER1, CERK, CERS6,
CFAP43, CHD7, CHMP7, CLASP2, CLEC3A, CLK4, CNGA1, CNTN1, COA1, COL14A1, COLGALT2, COMMD1, COP1, COPS7A, CPA5, CPD, CPED1, CPNE1, CPNE3, CRISP1, CRYGS, CSN2, CSN3, CTSV, CTXN3,
CWC22, CXCL6, CXorf51B, CYP20A1, CYP2C18, DAB2, DBX1, DCLK1, DCPH1, DEDD, DEPDC1B, DHTKD1, DIAPH3, DIP2A, DIRAS3, DMBT1, DNAH14, DNAJB7, DNASE1L1, DND1, DTNB, DYNC1I2, DYRK1A, DYTN, EGF,
EIF2AK1, EIF3A, EIF3E, EIF3H, EIF4G3, EPN2, EPS15, ESM1, ESR1, EXOC4, FAM227B, FN1, FNDC1, FYB2, FYRD1, GALNT2, GBF1, GLYATL2, GNAT3, GPHN, GPR151, GPR183, GPRC5C, GRAMD1C, GRIN3A,
GRIP1, GSTA5, GTF2IRD2B, GTPBP10, GYS2, H1-8, H4C4, HDX, HEATR4, HEATR6, HECTD2, HINT3, HMCN1, HMGN1, HP, HSD17B4, HTN1, HTN3, IBTK, IDI2, IFT74, IGF2BP3, IGSF10, IKZF2, IL1RN,
INPP4B, ITSN1, KAT2B, KCNAB1, KCNJ1, KCNJ13, KCNQ3, KCTD1, KIAA1217, KIFAP3, KITLG, KLHL25, KRTAP19-6, LCE3E, LDLR, LIPI, LONRF2, LRIF1, LTN1, LUM, LY6G6D, LYRM7, MACF1, MAEL, MAL2,
MAN2A1, MGAT5B, MIGA1, MLIP, MMP10, MORN3, MRPL41, MRPL42, MRPL48, MRPS30, MS4A8, MSANTD3, MSTN, MTOR, MTREX, MTRNR2L3, MVB12B, MYLK3, MYLK4, MYO3A, MYO3B, MYOF, NASP, NBPF11, NDUFAF7,
NETO1, NFAT5, NHLH2, NIPAL2, NPIPB6, NPIPB9, NR1H3, NRG4, NTS, NUDCD1, NUP107, NUP85, NWD1, ODAM, OLFM3, OR10A5, OR10X1, OR11H1, OR11H12, OR11H2, OR1L6, OR2AT4, OR2Y1, OR4D10, OR4F16,
OR4F21, OR51L1, OR51Q1, OR5F1, OR6K2, OR6N1, OR8K1, OSBPL10, PADI1, PAQR9, PATE4, PAXBP1, PBLD, PBOV1, PCDHB3, PCDHGA7, PCM1, PCNX1, PCNX4, PDZD2, PEMT, PFDN5, PHF20L1, PHF24, PHKA1,
PIGT, PLCB4, PLEKHA1, PLEKHS1, PLIN5, PM20D2, PNPLA7, PNPLA8, POLR2D, PPFIA1, PPFIBP1, PPP1R12A, PPP6R3, PRAMEF1, PRAMEF13, PRAMEF2, PRELID3B, PRRG3, PTPRC, PTPRZ1, R3HDM2, RAD21, RAD51, RAPGEF6, RASGRP3,
RASSF5, RBFOX2, RBP7, RCAN1, RGS6, RGS7, RHOBTB1, RNF103, RNF114, RNF138, RNF185, RNF34, RNF44, RO60, ROBO1, ROCK1, ROR1, RPL38, SCN8A, SDAD1, SDCBP2, SDR16C5, SEC31A, SELL, SEPTIN6,
SERPINB8, SETD2, SETDB1, SFMBT2, SH2D1A, SHC4, SHTN1, SIPA1L1, SLC12A1, SLC22A9, SLC25A38, SLC44A5, SMAD6, SMARCA5, SMPD3, SNX29, SNX7, SOCS7, SOX2, SOX5, SPAG9, SPATA46, SPG11, SPIN2B, ST3GAL5,
STAB2, STAT4, STRC, SULT1C3, SV2A, SYCP2, TAF1, TAF1A, TANC1, TAS2R39, TAS2R7, TAT, TBX15, TENM4, TFF3, TFPI, TG, THRB, TLE4, TMCO5A, TMED10, TMEM126A, TMEM165, TMEM218, TMEM273,
TMEM35B, TMEM44, TMEM45A, TMEM59, TNC, TNNI3K, TOMM7, TPTE2, TRDMT1, TRMU, TRO, TRPC4, TRPM7, TTC17, TTC36, UBAC2, UBAP1L, UBE2D2, UBL4B, UBR3, UCKL1, UGT2B11, UMPS, UXT, VCX3A,
VEZT, VPS13A, VRK2, WDR64, WDR82, WNT16, ZBED11, ZBTB20, ZCCHC8, ZEB1, ZFHX2, ZFP14, ZGLP1, ZGRF1, ZNF100, ZNF157, ZNF229, ZNF347, ZNF398, ZNF443, ZNF484, ZNF532, ZNF561, ZNF587, ZNF687,
ZNF689, ZNF841, ZNG1F, ZSCAN16

Transcription factor: ONECUT3 (one cut homeobox 3)
